PTPRC (Homo sapiens): relations recorded in curated interaction databases

PTPRC interacts with ANP32A (HPRD) [PMID 1655467]; ATG16L1 (BioGRID) [PMID 30196744]; CBL (IntAct) [PMID 19167335]; CD177 (IntAct) [PMID 21193407]; CD1D (BioGRID) [PMID 10473580]; CD2 (BioGRID/HPRD) [PMID 1970422, 1976695]; CD22 (IntAct/BioGRID/HPRD) [PMID 7537381, 10228003, 10648410]; CD244 (IntAct) [PMID 23346089]; CD247 (BIND/BioGRID) [PMID 7526385, 15684325]; CD28 (HPRD) [PMID 1355979]; CD4 (BioGRID/HPRD) [PMID 1834739]; CD44 (BioGRID) [PMID 9573028]; CD79A (BioGRID/HPRD) [PMID 7516335]; CD79B (BioGRID/HPRD) [PMID 7516335]; CD8A (BioGRID) [PMID 1834739]; CDH2 (IntAct) [PMID 19167335]; CSK (IntAct) [PMID 7507203, 19167335]; CSNK2A1 (HPRD) [PMID 10066810]; CSNK2A2 (HPRD) [PMID 10066810]; CTNNB1 (IntAct) [PMID 12370829, 19167335]; CXCR4 (IntAct) [PMID 21912642]; DPP4 (DIP/HPRD) [PMID 1680916]; EGFR (IntAct) [PMID 19167335, 31980649]; ENTPD4 (BIND) [PMID 16001081]; EPOR (IntAct) [PMID 19167335].
PTPRC interacts with ERBB2 (IntAct) [PMID 19167335]; EZR (HPRD) [PMID 12560083]; FBXO6 (BioGRID) [PMID 22268729]; FURIN (BIND) [PMID 16001081]; FYN (BioGRID/HPRD) [PMID 9368621, 14625311]; GAB1 (IntAct) [PMID 19167335]; GALNT2 (IntAct) [PMID 31585087]; GANAB (BioGRID/HPRD) [PMID 9148925, 10921916, 11564800]; GHR (IntAct) [PMID 19167335]; GRB2 (HPRD) [PMID 8570203]; GRIN2B (IntAct) [PMID 19167335]; HLA-G (IntAct) [PMID 32575403]; HNRNPL (BIND) [PMID 16001081]; IFNA1 (IntAct) [PMID 31585087]; IFNA13 (IntAct) [PMID 31585087]; IFNAR1 (HPRD) [PMID 9403695]; INSR (IntAct/HPRD) [PMID 1373652, 19167335]; ITGAL (BIND/IntAct/BioGRID/HPRD) [PMID 15946252]; JAK1 (HPRD) [PMID 11201744]; JAK2 (HPRD) [PMID 11201744]; JAK3 (HPRD) [PMID 11994288]; KLK10 (BioGRID) [PMID 33961781]; LCK (IntAct/DIP/BioGRID/HPRD) [PMID 7507203, 8473339, 8576115, 9533446, 10369126, 14625311 and 3 more]; LCP2 (HPRD) [PMID 8703037]; LEPR (IntAct) [PMID 19167335].
PTPRC interacts with LGALS1 (IntAct/BioGRID/HPRD) [PMID 10369126, 10490978]; LSM1 (HPRD) [PMID 8980254]; LYN (BioGRID/HPRD) [PMID 7516335, 7525568, 10415030]; MAPK1 (BioGRID) [PMID 10415025]; MAPK14 (BioGRID) [PMID 10415025]; MAPK3 (IntAct) [PMID 19167335]; MARK2 (IntAct) [PMID 31585087]; MBL2 (HPRD) [PMID 11564800]; MET (IntAct) [PMID 19167335]; NCOA1 (BIND) [PMID 16001081]; NSF (IntAct) [PMID 19167335]; NTRK1 (IntAct) [PMID 19167335]; PAEP (BioGRID/HPRD) [PMID 12556471]; PCBP2 (BIND) [PMID 16001081]; PDGFRB (IntAct) [PMID 19167335]; PDPK1 (IntAct) [PMID 19167335]; PKP4 (IntAct) [PMID 19167335]; PLK3 (BioGRID) [PMID 11551930]; PPFIA1 (HPRD) [PMID 9624153]; PPFIBP2 (HPRD) [PMID 9624153]; PRKCSH (BioGRID/HPRD) [PMID 9148925]; PTBP1 (BIND) [PMID 16001081]; PTPN6 (HPRD) [PMID 10228003]; PTPRCAP (BioGRID/HPRD) [PMID 7499298, 8537410]; PXN (IntAct) [PMID 19167335].
PTPRC interacts with RASA1 (HPRD) [PMID 8570203]; RMC1 (IntAct/BioGRID) [PMID 33144569]; RNF11 (BIND/BioGRID/HPRD) [PMID 15231748]; RPL24 (IntAct) [PMID 31585087]; RPL31 (IntAct) [PMID 31585087]; RPL36 (IntAct) [PMID 31585087]; RPS13 (IntAct) [PMID 31585087]; RPS24 (IntAct) [PMID 31585087]; RPS7 (IntAct) [PMID 31585087]; SEMA4D (IntAct/BioGRID/HPRD) [PMID 8955171, 10648410, 11254687]; SKAP1 (BioGRID/HPRD) [PMID 11909961]; SLAMF1 (BioGRID) [PMID 10229804]; SRC (BioGRID) [PMID 14625311]; TEC (IntAct) [PMID 19167335]; TEK (IntAct) [PMID 19167335]; TIE1 (IntAct) [PMID 19167335]; TNK2 (IntAct) [PMID 19167335]; TRA2B (IntAct) [PMID 31585087]; TYK2 (HPRD) [PMID 11201744]; U2AF2 (BioGRID) [PMID 26641092]; UHRF2 (IntAct/BioGRID) [PMID 21952639]; WAS (IntAct) [PMID 19167335]; ZAP70 (HPRD) [PMID 7737297].